Organism: Homo sapiens
Source: Enrichr library InterPro Domains 2019
Set type: genes whose proteins contain a domain or belong to a family
Resource: https://www.ebi.ac.uk/interpro/

Genes (9):
NBEA WDFY3 NBEAL1 LRBA WDR81 NBEAL2 WDFY4 LYST NSMAF

Set: BEACH domain
